Gene set: HRAS OVEREXPRESSION 4X UP
Species: Homo sapiens
Database: SignatureDB (Staudt laboratory)

Genes (97):
ADAM8, AKAP12, ANGPTL4, ARHGAP25, ARHGAP27, B3GNT5, BMP2, SYNE3, CCL20, CD274, CD55, CDCP1, CHST11, CLCF1, CXCL1, CXCL2, CXCL3, CXCL5, DUSP1, DUSP4, DUSP5, DUSP6, EGR1, ELK3, ELOVL7, EPAS1, EPHA2, EREG, FAM110C, SACK1A, FERMT1, LINC-PINT, FOS, FOSL1, G0S2, GJB3, GJB5, HBEGF, HPSE, HRAS, IER2, IER3, IL11, IL13RA2, IL1A, IL1B, ITGA2, JUNB, KCNK1, KDM6B, LAMA3, LDLR, LIF, MALAT1, MEG3, MFSD2A, MMP14, MXD1, NAV3, NDRG1, NIPAL1, NT5E, ODC1, PHLDA1, PI3, PIM1, PLAUR, PPBP, PPP1R15A, PTGS2, PTHLH, PTX3, S100A6, SAT1, SDC1, SEMA4C, SERPINB1, SERPINB2, SLC16A3, SLC20A1, SLC25A37, SLC2A14, SLC2A3, SOCS1, SPRY4, SREK1IP1, TBX3, TFPI2, TGFA, TIMP1, TMEM45B, TNFRSF10A, TOR1AIP1, UPP1, VEGFA, ZBED2, ZFP36
